# Catastrophic antiphospholipid syndrome

Organism: Homo sapiens
Source: Enrichr library Rare Diseases GeneRIF ARCHS4 Predictions
Set type: genes associated with a disease
Resource: https://www.ncbi.nlm.nih.gov/gene/about-generif

Genes (200):
SULT2A1, SLC25A47, C4B, CPN1, FGFR4, F10, ANGPTL3, FGG, ACOT12, APOC4-APOC2, AGXT, SLC22A7, HPR, PCYT2, ADH1A, AGFG2, NR1I2, SERPINA11, AFM, PAH, FGL1, INHBC, APOF, F5, HYAL1,
C5, IGFBP1, APOH, AKR1C4, ITIH4, UGT2B7, HPD, RP11-903H12.5, SERPINF1, C8A, TDO2, RP4-608O15.3, ALB, GLUD1, C4A, ST6GAL1, CYP2E1, ABCG8, TM4SF5, A1CF, PCK2, C4BPA, PRODH2, SLC2A2, F13B,
FGA, SNTB1, PROC, CYP2A6, MAT1A, FMO3, HAO2, G6PC1, NOMO1, CYP8B1, APOA2, TFR2, FTCD, OTC, PCSK6, ACSM5, NR1H4, FGB, C6, HAO1, CFH, FMO5, BPIFB2, VTN, RP5-966M1.6,
SLCO1B1, MST1, ABCG5, HGD, SERPIND1, PIPOX, MTND4P20, HPN, ANGPTL8, APOB, NOMO2, ALDH4A1, F7, ACSM2B, HGFAC, KNG1, UGT1A4, SERPINA7, HNF4A, HPX, C4B_2, DPYS, ABCC6, MBL2, GLYCTK,
C8B, ABCB4, HLF, C9, ACOX2, ORM1, ATRN, SEMA4G, CYP2D6, SERPINA4, AHSG, RBP4, APOC1, SLC38A3, RP11-404G16.2, HSD17B6, ADH6, F11, EHHADH, APOA5, C2, PROS1, CFI, GJB1, GPC3,
SERPINA1, SERPINC1, SEC16B, SAA4, ACAA1, UGT2B4, SERPINF2, A2M, CYP4A11, CFHR5, SLC17A9, RRBP1, KHNYN, CERS2, HRG, CIDEB, DUSP9, ASGR1, APOM, AMBP, BHMT2, SLC10A1, SLC22A1, SLC39A14, PLG,
TF, C3, ITIH1, RELN, GYS2, RBP5, APCS, ITIH2, ENTPD5, NR0B2, HP, CES1, MLXIPL, C2orf72, UGT2B10, APOC3, POR, CFHR2, MST1P2, GCKR, BAAT, C3P1, F9, CFB, ABCC2,
ORM2, F2, PON1, SMLR1, ASGR2, CYP2C8, ADH4, AOX1, ITIH3, AGT, SLC13A5, SERPINA5, MASP2, CYP2C9, TMPRSS6, SLC26A1, CRYAA, ANG, CPB2, F12, APOC2, ARG1, CP, UGT2B27P, RPS6KA3
